Organism: Homo sapiens
Source: DGIdb

Targets (16):
- ATXN2 (ataxin 2): DTC
- BAZ2B (bromodomain adjacent to zinc finger domain 2B): DTC
- CBX1 (chromobox 1): DTC
- EHMT2 (euchromatic histone lysine methyltransferase 2): DTC
- FEN1 (flap structure-specific endonuclease 1): DTC
- GLP1R (glucagon like peptide 1 receptor): DTC
- KDM4A (lysine demethylase 4A): DTC
- L3MBTL1 (L3MBTL histone methyl-lysine binding protein 1): DTC
- MAPT (microtubule associated protein tau): DTC
- NTSR1 (neurotensin receptor 1): DTC
- PAX8 (paired box 8): DTC
- POLB (DNA polymerase beta): DTC
- RACGAP1 (Rac GTPase activating protein 1): DTC
- RAD52 (RAD52 DNA repair protein): DTC
- RECQL (RecQ like helicase): DTC
- WRN (WRN RecQ like helicase): DTC

Compound: TCMDC-123916
